Diclofenac
Homo sapiens, Harmonizome dataset CTD Gene-Chemical Interactions

A monocarboxylic acid consisting of phenylacetic acid having a (2,6-dichlorophenyl)amino group at the 2-position. (Chemical Entities of Biological Interest Ontology, CHEBI_47381)

Link: http://ctdbase.org/detail.go?type=chem&acc=D004008
Set type: chemical
Association: gene-chemical associations by manual literature curation
Measurement: association by literature curation

Genes (98):
- GSTP1 (glutathione S-transferase pi 1)
- IL6 (interleukin 6)
- ICAM1 (intercellular adhesion molecule 1)
- TYR (tyrosinase)
- UGT1A1 (UDP glucuronosyltransferase family 1 member A1)
- UGT2B7 (UDP glucuronosyltransferase family 2 member B7)
- CYP2D6 (cytochrome P450 family 2 subfamily D member 6 (gene/pseudogene))
- UGT1A3 (UDP glucuronosyltransferase family 1 member A3)
- SLC22A7 (solute carrier family 22 member 7)
- CLU (clusterin)
- SELL (selectin L)
- GCLC (glutamate-cysteine ligase catalytic subunit)
- IL1A (interleukin 1 alpha)
- EGF (epidermal growth factor)
- SLC22A9 (solute carrier family 22 member 9)
- AQP2 (aquaporin 2)
- CYP1B1 (cytochrome P450 family 1 subfamily B member 1)
- PYCARD (PYD and CARD domain containing)
- ZEB1 (zinc finger E-box binding homeobox 1)
- PTGS1 (prostaglandin-endoperoxide synthase 1)
- IL10 (interleukin 10)
- CYP2C9 (cytochrome P450 family 2 subfamily C member 9)
- NFKB1 (nuclear factor kappa B subunit 1)
- FABP1 (fatty acid binding protein 1)
- CYP1A2 (cytochrome P450 family 1 subfamily A member 2)
- IL5 (interleukin 5)
- PCNA (proliferating cell nuclear antigen)
- SLCO2A1 (solute carrier organic anion transporter family member 2A1)
- CYP1A1 (cytochrome P450 family 1 subfamily A member 1)
- RELA (RELA proto-oncogene, NF-kB subunit)
- CASP10 (caspase 10)
- CYP2C19 (cytochrome P450 family 2 subfamily C member 19)
- UGT1A10 (UDP glucuronosyltransferase family 1 member A10)
- BID (BH3 interacting domain death agonist)
- CASP9 (caspase 9)
- GPT (glutamic--pyruvic transaminase)
- EPAS1 (endothelial PAS domain protein 1)
- HIF1A (hypoxia inducible factor 1 subunit alpha)
- NFKBIA (NFKB inhibitor alpha)
- CASP1 (caspase 1)
- GGT1 (gamma-glutamyltransferase 1)
- UGT1A6 (UDP glucuronosyltransferase family 1 member A6)
- GDF15 (growth differentiation factor 15)
- MPO (myeloperoxidase)
- IFNG (interferon gamma)
- CASP2 (caspase 2)
- SLC22A8 (solute carrier family 22 member 8)
- ASIC3 (acid sensing ion channel subunit 3)
- DDIT3 (DNA damage inducible transcript 3)
- UGT1A9 (UDP glucuronosyltransferase family 1 member A9)
- CASP3 (caspase 3)
- CCL2 (C-C motif chemokine ligand 2)
- HMOX1 (heme oxygenase 1)
- ABCB11 (ATP binding cassette subfamily B member 11)
- NQO1 (NAD(P)H quinone dehydrogenase 1)
- EIF2AK3 (eukaryotic translation initiation factor 2 alpha kinase 3)
- CCND1 (cyclin D1)
- IL1B (interleukin 1 beta)
- UGT2B15 (UDP glucuronosyltransferase family 2 member B15)
- UGT2B17 (UDP glucuronosyltransferase family 2 member B17)
- PTGS2 (prostaglandin-endoperoxide synthase 2)
- TNF (tumor necrosis factor)
- CASP8 (caspase 8)
- ALB (albumin)
- SLC22A1 (solute carrier family 22 member 1)
- KLK1 (kallikrein 1)
- HPGD (15-hydroxyprostaglandin dehydrogenase)
- ABCC2 (ATP binding cassette subfamily C member 2)
- SLC22A11 (solute carrier family 22 member 11)
- CYP46A1 (cytochrome P450 family 46 subfamily A member 1)
- TTR (transthyretin)
- HBB (hemoglobin subunit beta)
- IL17A (interleukin 17A)
- NFE2L2 (NFE2 like bZIP transcription factor 2)
- BAX (BCL2 associated X, apoptosis regulator)
- PLAU (plasminogen activator, urokinase)
- HMGB1 (high mobility group box 1)
- UGT1A7 (UDP glucuronosyltransferase family 1 member A7)
- P2RX4 (purinergic receptor P2X 4)
- CXCL1 (C-X-C motif chemokine ligand 1)
- CAT (catalase)
- NOS2 (nitric oxide synthase 2)
- IL4 (interleukin 4)
- UGT1A4 (UDP glucuronosyltransferase family 1 member A4)
- PPARG (peroxisome proliferator activated receptor gamma)
- CYP3A4 (cytochrome P450 family 3 subfamily A member 4)
- CDH1 (cadherin 1)
- SLC22A6 (solute carrier family 22 member 6)
- VIM (vimentin)
- UGT1A8 (UDP glucuronosyltransferase family 1 member A8)
- BAK1 (BCL2 antagonist/killer 1)
- EDN1 (endothelin 1)
- LCN2 (lipocalin 2)
- CFLAR (CASP8 and FADD like apoptosis regulator)
- SLC23A2 (solute carrier family 23 member 2)
- SELP (selectin P)
- ITGB3 (integrin subunit beta 3)
- CHUK (component of inhibitor of nuclear factor kappa B kinase complex)
